# Organophosphate Poisoning

Organism: Homo sapiens
Source: Rat Genome Database disease ontology annotations
Evidence codes: EXP inferred from experiment; ISO sequence orthology

Poisoning due to exposure to ORGANOPHOSPHORUS COMPOUNDS, such as ORGANOPHOSPHATES; ORGANOTHIOPHOSPHATES; and ORGANOTHIOPHOSPHONATES.

Genes annotated directly (5):
- GSR (glutathione-disulfide reductase): treatment, ISO PMID:24188896
- BCHE (butyrylcholinesterase): EXP from CTD PMID:22981459
- PEPD (peptidase D): EXP from CTD PMID:22982776
- ACHE (acetylcholinesterase (Yt blood group)): EXP from CTD PMID:23000449
- PON1 (paraoxonase 1): EXP from CTD PMID:11022865

Identifier: DOID:9005292
Synonyms: Organophosphate Poisonings; Organophosphorus Poisoning; Organothiophosphate Poisoning; Organothiophosphonate Poisoning
Parent terms: is a Poisoning
